Organism: Homo sapiens
Source: DrugCentral

Targets (4):
- CYP3A4 (cytochrome P450 family 3 subfamily A member 4): enzyme
- CYP2C19 (cytochrome P450 family 2 subfamily C member 19): enzyme
- SLC6A1 (solute carrier family 6 member 1): pIC50 4.3; transporter
- CYP1A2 (cytochrome P450 family 1 subfamily A member 2): enzyme

Compound: stiripentol
